GTF2IRD2B (GTF2I repeat domain containing 2B)
Homo sapiens, ChEA3 tissue library, lymphatic

Content: genes co-expressed with the factor in samples of this tissue

Co-expressed genes (300):
GATAD1, PRDM11, RNASE4, RP11-903H12.5, EGFLAM, ING5, DEXI, DTWD1, TRIM56, ZNF316, LINC02881, THBS3, SSPN, PYGM, CACNA1C, TRIM41, CDC14B, SMURF1, MTA1, GAS6, FBXL22, RP11-291L22.9, ADAMTSL4, PRKG1, SAP30L,
SLC8A1, RGS5, ADIRF, NKD1, ZBTB7A, MTURN, ARHGEF4, AGAP1, ALKBH6, CSAD, MLYCD, NPNT, NUMA1, ZC3H12B, DLGAP2, KCNK4, DEPTOR, MNT, ZNF788P, EHBP1, SLC25A34, CPEB2, DLG2, NBEA, FOXN3,
HDAC5, SCN9A, DENND2B, BPI, PGPEP1, RP11-574K11.31, FBXL13, ENDOU, HGF, ADH1B, RP11-949J7.8, MYLK4, SKOR1, ZNF891, RP11-96C23.11, IFT38, ZC3H6, TAF1, COQ10A, SLC25A29, BCLAF3, ARMCX4, SUZ12P1, PDP2, AC129778.2,
DPPA2P4, FAM168A, ZNF736, IRS2, SLC7A4, ATP6AP1L, ZNF219, NBPF11, CASTOR3P, AC005154.7, CSGALNACT1, ARHGAP42, ATP2A1, ZHX3, RP11-106M3.2, C14orf180, FAM90A2P, CROCCP2, WNT11, CFAP410, MAGI2, TMEM61, MYOM1, CYP4F29P, CTD-2104P17.1,
ZSWIM9, NBPF12, BCRP2, NUDT3, PLGLB2, SPDYE6, ACSM5, NOP53, TK2, PKNOX2, RP11-174O3.3, H6PD, TBC1D14, ZCCHC24, TLN2, ACACB, ZNF154, FOXO4, PIGL, RAI2, RP11-497H16.7, RCL1, MPRIP, IL17RA, YPEL3,
LIMD1, WASHC2A, ZNF705A, PSPC1, AGTR1, GANC, C1RL, CAPN3, RBM5, ZNF383, SULT1A3, RAB43, SPDYE15, NDRG2, ZNF19, RP11-834C11.7, ZNF57, ZNF554, MAN1C1, SHF, CH17-385C13.2, ZSWIM8, RRN3P1, ALDH2, CLMN,
NQO2, PODN, WHAMMP3, CENPV, PGR, KRTAP5-2, HEXIM1, TPPP, ABCD4, SRD5A2, TRPM5, PPP1R9B, SLC25A25, RASL11A, FAM86B3P, SLX1B, SEMA6A, PPP2R2D, LMOD1, CPT2, GRAMD1A, ANGPTL1, SYP, PLBD1, SPECC1L-ADORA2A,
PAIP2B, MRAP, TMT1A, PLAC9, PLGLB1, CAMK1D, LMF1, KLC1, ZBED3, LARP6, CIBAR1, SCN3A, ZFTA, CRAMP1, SMG1P7, NANOS1, CEBPD, STARD5, RNF103, KARS1P2, MTO1, SLCO5A1, CMTM2, RP11-568K15.1, KCNMB1,
BDKRB2, RP11-419C5.2, ASPDH, KCNJ8, MROH1, CICP16, SEC16B, MAPKAPK5, FDPSP7, SMARCD3, BPHL, OR3A5P, RP11-345P4.6, CICP4, GCA, SCIMP, EEF1D, RP11-515E23.1, VPS51, SGSM2, R3HDM2, SLC24A3, PLXDC1, JRK, SVEP1,
RIMBP3, LZTS2, PINK1, IKZF3, C11orf97, RP11-815J4.6, JMJD8, SETMAR, SLX1A, ZNF23, RP11-6L6.2, TNFRSF10D, ZNF785, ARSD, ERLEC1P1, FAXDC2, ITGA8, SAV1, GUSBP2, DDX25, AGAP5, MTHFR, ACTL7B, VSTM4, BMS1P3,
HRH2, CARHSP1, SNCAIP, HAAO, CEP164P1, RIC1, NSFL1C, TEPSIN, SSUH2, KCNE4, NTF3, GNB5, MSX1, RP11-986G18.3, C1QTNF9, AKR1C8, MMP24OS, RP1-283E3.4, DGAT1, ADAMTS7P4, CCDC200, AL133247.3, GFOD3P, RP11-274B21.2, RP11-69A21.2,
ENPP7P10, CHST15, RP11-456N14.6, RP11-43F13.1, NXPE3, AGAP7P, KLF13, PICK1, CROCC, COG8, GRTP1, GLUD2, PTEN, SCAND2P, AOPEP, TMED6, NUTM2A, METTL25B, RCC1L, LIAT1, RP13-726E6.2, TMEM102, IL9RP3, GPR37L1, EVA1C
